# curdlan

Organism: Homo sapiens
Source: Harmonizome dataset CTD Gene-Chemical Interactions
Set type: chemical
Association: gene-chemical associations by manual literature curation
Measurement: association by literature curation

Genes (12):
ADH5, CCL3, CLEC7A, CXCL1, CXCL10, IFNG, IL10, IL1A, IL6, SYK, TNF, TNFSF11

Link: http://ctdbase.org/detail.go?type=chem&acc=C038459
